Organism: Homo sapiens
Source: Rat Genome Database disease ontology annotations
Evidence codes: IAGP association of genotype and phenotype

Genes annotated directly (6):
- CHD7 (chromodomain helicase DNA binding protein 7): IAGP from ClinVar PMID:25741868
- EP300 (EP300 lysine acetyltransferase): IAGP from ClinVar PMID:25741868
- PRKACA (protein kinase cAMP-activated catalytic subunit alpha): IAGP from ClinVar PMID:25741868
- TGFB2 (transforming growth factor beta 2): IAGP from ClinVar PMID:25046559
- KIF1A (kinesin family member 1A): IAGP from ClinVar PMID:25741868
- DNAH11 (dynein axonemal heavy chain 11): IAGP from ClinVar PMID:24033266

Disease: Complete Atrioventricular Septal Defect
Identifier: DOID:9005640
Synonyms: Common atrioventricular canal; Complete atrioventricular canal
Parent terms: is a mitral valve insufficiency
